# glycogenin glucosyltransferase activity

Organism: Mus musculus
Source: Gene Ontology annotations
Aspect: molecular function
Evidence codes: IBA biological aspect of ancestor; IEA electronic annotation; IMP mutant phenotype; ISO sequence orthology; ISS sequence or structural similarity

Catalysis of the reaction: UDP-glucose + glycogenin = UDP + glucosylglycogenin. This first reaction is a self glucosylation. Further UDP-glucose goups are added to the [1,4-alpha-D-glucosyl](n) group of glycogenin until a length of about 5-13 residues.

Genes annotated directly (1):
- Gyg1 (glycogenin 1): enables, IMP PMID:28683291; IEA; ISS; IBA; 1 more

Identifier: GO:0008466
Synonyms: 1,4alpha-glucan-protein synthase (UDP-forming) activity; alpha-1,4-glucan-protein synthase (UDP-forming) activity
Parent terms: is a UDP-glucosyltransferase activity
